Organism: Schizosaccharomyces pombe
Source: Gene Ontology annotations
Aspect: biological process
Evidence codes: IEA electronic annotation

Genes annotated directly (2):
- urk1 (uridine kinase/uracil phosphoribosyltransferase): involved in, IEA
- yfh7 (uridine kinase): involved in, IEA

GO term: CTP salvage
Any process which produces cytidine 5'-triphosphate (CTP) from derivatives of it, without de novo synthesis.
Identifier: GO:0044211
Synonyms: CTP biosynthetic process via salvage pathway; cytidine 5'-triphosphate salvage
Parent terms: is a CTP biosynthetic process; is a pyrimidine ribonucleotide salvage
